# endosome to lysosome transport via multivesicular body sorting pathway

Organism: Homo sapiens
Source: Gene Ontology annotations
Aspect: biological process
Evidence codes: IBA biological aspect of ancestor; IMP mutant phenotype

The directed movement of substances from endosomes to lysosomes by a pathway in which molecules are sorted into multivesicular bodies, which then fuse with the lysosome.

Genes annotated directly (6):
- LYST (lysosomal trafficking regulator): involved in, IMP PMID:9606205
- MVB12A (multivesicular body subunit 12A): involved in, IBA
- SNX32 (sorting nexin 32): involved in, IMP PMID:39073202
- UBXN6 (UBX domain protein 6): involved in, IMP PMID:21822278
- VCP (valosin containing protein): involved in, IMP PMID:21822278
- VPS4B (vacuolar protein sorting 4 homolog B): involved in, IMP PMID:15024011

Further genes annotated to more specific terms (13):
CHMP1B RUFY4 CHMP5 CHMP4C CHMP1A CHMP4A CHMP6 CHMP7 CHMP3 CHMP4B VPS4A CHMP2A CHMP2B

Identifier: GO:0032510
Synonyms: endosome to lysosome transport via MVB sorting pathway
Parent terms: is a endosome to lysosome transport; is a endosome transport via multivesicular body sorting pathway
Child terms with annotated genes: multivesicular body-lysosome fusion (12); late endosome to lysosome transport via multivesicular body sorting pathway (2)
